Phenotype: cellular oxidative stress response variant
Species: Caenorhabditis elegans
Database: WormBase phenotype annotations
Description: Any variation in the state or activity of a cell (in terms of secretion, enzyme production, gene expression, etc.) in response to high levels of reactive oxygen species, compared to control.
Identifier: WBPhenotype:0000068
Parent terms: is a cell stress response variant; is a chemical response variant; is a organism oxidative stress response variant

Genes whose perturbation gives this phenotype (5):
- mdt-15 (Mediator of RNA polymerase II transcription subunit 15): (allele) WBPaper00044077; (RNAi) WBPaper00044077
- mocs-1 (Molybdenum cofactor sulfurase): (allele) WBPaper00053424; (RNAi) WBPaper00053424
- nhr-49 (NR LBD domain-containing protein;Nuclear hormone receptor family member nhr-49): (allele) WBPaper00044077
- nth-1 (Endonuclease III homolog): (RNAi) WBPaper00036135
- xpa-1 (XPA C-terminal domain-containing protein): (RNAi) WBPaper00036135
